Organism: Homo sapiens
Source: Harmonizome dataset GeneSigDB Published Gene Signatures
Set type: PubMedID
Association: gene-PubMedID associations by PubMedID of publication reporting gene signature
Measurement: association by data aggregation

Genes (921):
MAF, FIBIN, FGL1, NAGA, LGALS3BP, AGA, ICAM1, PHACTR1, HYAL3, TMEM127, ITM2B, SHROOM2, ANTXR1, IGFBP6, TSPYL1, SARAF, LBP, CYP7B1, FNTB, LRIG3, N4BP2, FAT4, ABTB2, NARF, P2RX4,
PCDHB14, SLC22A17, PNMA8B, PLAC8, ZNF483, GGCX, NECTIN2, NDRG2, ULK1, HCAR1, RNF125, DLG1, PDIA4, SFRP4, CNPY4, EPHB6, PCMTD2, GSTA4, NRIP1, PEAR1, ZNF18, NR2F2, CA11, IRF9, COL4A1,
OMD, C1QTNF1, P2RY4, MAP3K8, TRIB2, CYP26B1, DLX2, LIMA1, PENK, NOD1, TMED3, IFI35, SFRP2, PGF, ANKRD55, FIS1, DCAF8, SRC, GPLD1, MT1A, IGSF9, ERRFI1, TGFBR3, RASL11B, PLA1A,
GAS7, APPL2, ADHFE1, ZNFX1, EYA2, ARHGAP28, GLRB, ALDOC, DUOX1, PON3, BRPF1, FBXO21, SOCS3, SIRPA, YAP1, ROBO2, SESN3, GRINA, IFNAR1, RNF19B, ADAMTS1, ADCY5, ROR2, ERCC5, FKBP11,
PXYLP1, SULF1, RNASET2, EZH1, SDF2, SDC4, MAN2B1, HGF, TAPBP, SOX4, MAGI3, FOXO3, NFKBIA, CPT1C, LY6E, ABAT, PDE7B, ETNK1, LXN, FUCA1, ZNF467, CARMIL1, FGR, NPTX1, APH1B,
SLC6A4, SLC38A3, ADAMTS12, PSEN2, ELL, SLC19A2, SERPING1, SLC28A2, OBSL1, PHF1, RNF144B, PDGFRA, GDPD2, IGFBP7, STYXL1, VKORC1, CCNG2, RAB13, NPR1, BACE1, MAGED2, CLYBL, CHST15, BTD, SPRY1,
BMP7, MGAT3, GXYLT2, RND3, SLC2A13, DECR1, CCL7, SETBP1, CXCL1, OLFML2A, ARSA, ARHGAP20, PCOLCE, OGDHL, FOXO4, APOE, SORT1, RECK, ACSS2, FAM168A, UGDH, CITED2, PAPSS2, SLC27A1, BNIP3L,
CACNB3, GPNMB, MR1, NFKBIZ, HYAL1, RILP, DEF6, FZD1, FAM120B, MN1, NOTCH1, CEBPB, PPP2R5B, SLC29A3, C4B, MAN1C1, ENC1, QPCTL, SMAD6, KCNJ16, GJB2, SIK1, PDZRN3, CIB2, SVEP1,
IFIT1, SMAD9, ING4, DDAH2, SEMA3B, CTSF, APOL3, DTX4, XPA, PXK, C8G, CHI3L1, LIFR, ZNF12, ATOH8, TXNDC15, IL1RN, H6PD, PYGB, C6, ASGR1, DYNC2LI1, ST3GAL1, PYROXD2, ROBO1,
COQ8B, RWDD2A, PODXL2, NR2F1, ENTPD4, CPQ, MARCHF2, DLG4, OLFML1, RHBDL3, ELMO1, PSENEN, SLCO2A1, CST3, FAM43A, HACL2, TCP11L2, PDGFRL, ZCCHC24, COL3A1, PBXIP1, PFKM, MARVELD1, N4BP2L1, ERLEC1,
TIMP1, PCED1B, APBB1, SLC2A10, PLEKHG4, MRC2, ST6GAL1, IL13RA1, SPECC1L, TENT5A, CD302, EDNRA, TMEM150A, WIPI1, NSG1, ZSCAN21, IL6, RAD9B, PIK3R3, ROR1, KMT2E, KLHL24, BIRC3, B4GALT4, EMILIN1,
RNASE4, CAMK2N1, CCDC136, PLEKHH2, EBF4, TPM1, FLOT1, ZMYM3, CTSA, ABHD12, FKBP9, RBM4B, PLAT, CCDC28A, CCL19, SLPI, ERGIC3, TCN2, PCDHB17P, CIRBP, EHD3, DLK1, SLC25A21, GPC4, BICC1,
DGAT2, LPAR1, TSC22D1, IFITM1, SRGAP3, FBXO36, SEPTIN4, TIFA, RNF166, SELENOO, EPHX1, TEAD2, NOL3, GSTM5, SERPINB1, GADD45B, TFPI, TMEM205, CPT1A, PLK2, CNNM1, CD248, PTPRF, CRELD1, CANT1,
CXADR, SOD3, TMEM50B, FHOD1, TNIP1, DPEP2, ANPEP, PRELP, NFKB2, BCL6, ITM2C, IFNGR2, MAX, ENPEP, TOP3B, MERTK, HSD11B1, IFT70B, ALPK1, SULF2, NISCH, GPSM1, KDM5B, DDIT4, POU6F1,
GALNT2, ZNF385A, SYNDIG1, WDTC1, GCDH, HSDL2, BCL2L11, YPEL4, NENF, SSBP2, FGD6, RAB43, DKK3, SCP2, MME, ALDH3B1, TAPBPL, CTSH, CBX7, MXD1, ACSF2, CDH13, KCNJ2, ADM, GALNS,
C1RL, CXCL17, MAN1A1, PCDHB15, RBL2, SLC2A12, PGPEP1, JAK3, PTCH1, IFI27, ESM1, VASH2, ADAMTS5, RASL12, TNS3, NT5E, CSAD, DHCR7, PDE5A, EDDM3B, GATA2, EIF2AK3, ENO2, NREP, RTN4RL2,
STC1, CRYL1, PSMB9, CFH, FKBP14, FBXO32, LTBP2, PCDHB19P, CHD3, PTGES, KIF13B, PTPRU, TEAD3, CAMTA1, SLC44A2, PDGFC, CGNL1, IFT122, ZBTB16, GLA, RSPO1, ABCA2, TAOK2, SCNN1A, APP,
ITM2A, LOX, HIPK2, EPAS1, ARID5B, ZFP36, BRSK1, MAOB, SPATA24, RMDN1, PAFAH2, FBXW5, CDC42EP1, NFKBIE, TMTC4, LGMN, VASH1, FLOT2, PTTG1IP, CD320, HELZ2, LSP1, TGFB2, OSR1, RUNDC3A,
SESN1, SLC39A14, SOD2, GJB6, MST1, FAS, SEMA6D, EBF1, CYP27A1, MAF1, ARNT2, CPNE8, GLB1L, PEX1, CALCOCO1, CFAP100, CLIP3, ZNF786, IL36B, IRGM, SEMA3F, SELENBP1, LAMA5, RAMP2, SLC22A5,
PAIP2, BSG, GAL3ST4, PDPN, CYP2S1, ECE2, SDF4, LRP1, TMEM140, PLEK, CALHM2, TMEM53, ZFYVE1, SNX32, RND2, NRP1, EFEMP2, CD200, ZC3H12A, RNF167, RARRES2, DHRS9, IL11, SRGN, TBC1D22A,
GGT7, KNG1, CRABP2, CYBRD1, PLA2G6, ZNF112, STAT5A, FGF7, CNRIP1, RXRA, MPPED2, NTN1, SLC40A1, KCTD2, STAT3, IFFO1, PRRX2, KANK4, TRAPPC12, SRPX, ACADVL, COL16A1, AQP1, RBPMS2, ANGPT2,
ALDH6A1, GLT8D2, BCAS3, LOXL1, DENND2B, CXCL16, RUNX1T1, ID2, NPDC1, RAB15, PLPPR3, RHPN1, TMEM229B, FUCA2, POMK, C1R, PRSS23, IFITM3, CCBE1, GZF1, PCTP, SNED1, AEBP1, HBP1, CLIC2,
ZIC1, FKBP7, THY1, PPP1R9B, LHFPL2, JUNB, PLSCR2, NPR2, SCARA3, FAM131B, IRF1, ACSL3, IER5L, SLC24A3, DGUOK, FBXL7, C1S, ECH1, EXT1, FLRT2, NUB1, SCARA5, EXOC2, LCN2, PSMB10,
YIPF2, CDH11, GLI2, TMEM100, SIL1, GALNT11, PPP1R3C, OLFML3, LTBP3, ISG15, PLBD2, MPDU1, TNFSF11, MAP2K7, SALL1, GABARAPL1, ENPP3, RAB11B, PNRC1, PCDHB18P, FIBP, ECE1, CTSC, OPLAH, SLC13A4,
SLAMF8, TMEM44, TTYH3, OLFML2B, ATG2A, XDH, ZKSCAN8, CREBL2, PPIB, THNSL2, WBP1, IRAK4, HEXA, COQ8A, STEAP2, RCAN2, ARNT, SULT1A1, CNNM2, FKBP8, LYPLAL1, PNPLA6, RCAN1, WNT6, EXT2,
OSMR, DAPK1, RBP1, STAT5B, IDH1, DLG2, MOV10, RTP4, INSR, LHPP, CP, GRIA2, TBKBP1, NEIL1, GPRASP2, PHOSPHO2, CAVIN2, SLC67A1, VOPP1, LIPA, NAAA, DBP, PIGT, PLD3, LACTB,
EDNRB, SFRP1, FST, MAFB, INMT, TXNIP, TNNT2, KIF26B, ANGPTL4, CALR, OGN, PARP9, PLPP3, PIM3, GLB1, GALR2, SLC12A7, KAZALD1, CNP, ZBTB4, CD274, DTX3L, PRICKLE1, ARHGAP31, ARSG,
FAM3A, MEGF8, PDCD4, HIGD2A, VEGFD, MYCBP2, RASSF2, ZIC2, RPS6KA3, KLHL29, USP11, SPARC, CYB561A3, FHL1, RNF144A, CDC14A, S100A1, ACSL4, PAWR, ZDHHC1, SLC15A3, LAMA1, RAMP3, MZT2B, HSD17B4,
CARD6, GPR176, IL34, LDB1, CYB5D2, A3GALT2, GDA, IFITM2, MASP1, CDC42EP2, LEF1, RGMA, THRA, TPST1, BPHL, TCIRG1, CRTC3, EPB41L5, INSRR, ZNF608, FAHD2A, TLE2, BCKDHA, MSI1, CX3CL1,
UGCG, UBE2L6, PLIN3, GAB1, ZKSCAN1, NR1H3, GNG8, TP53INP1, UNC5B, CTSK, NID1, LPIN1, SHISA4, IRAK3, HTRA3, JAK2, TMEM80, TNN, MPEG1, SMTNL2, PLAG1, MINDY1, TBC1D17, PLAAT3, ADAMTS15,
ADAMTS3, PTPRK, SPON1, CCNDBP1, LSS, GSTM2, PTGR3, PDGFRB, PLXDC2, HFE, ATP1A2, MCTP2, OAT, WFS1, GOT1, PRICKLE2, SLC44A1, PRKCE, CDON, PPT1, TSHR, HLX, TLE1, PDE10A, P4HA2,
CHSY1, DHX58, AKAP7, NFIL3, CDKN1B, RAB5B, MARCHF3, TIMP3, PORCN, MYLIP, NME3, SEMA6C, IKBKE, GSTA1, SBNO2, CASP6, SLC25A35, FRZB, HEPH, DCHS1, ARMC2, TMEM9, PARM1, RXFP3, SNX33,
CYP1B1, GAB2, PBX1, NUDT14, RCN3, ARID5A, VCAM1, NF2, SLC22A2, SIDT2, PRKD2, ACAA1, JMJD8, BBS9, GASK1B, LIG4, DHRS3, KLC4, RABAC1, BET1L, DPEP1, ASS1, QSOX1, PLEKHA5, CD83,
GAS6, TGM2, STAT2, NLGN2, SLC16A2, LRRC61, ARL4D, SMPDL3A, TBX18, NCSTN, SYNPO2, MAGED1, PLEKHA4, FOXO1, MFAP5, TM7SF2, TNFRSF1A, NDRG1, SPRY3, CTSW, STEAP4, MGAT1, TRAPPC6A, PARP11, DUSP1,
ADAMTS2, USE1, LRPAP1, NET1, TNFAIP8, HECW2, FZD2, WNT4, OS9, NR3C2, ST3GAL3, FXYD1, ESYT1, GRK5, PDE4B, THBS2, TNNT3, IL18BP, PDK2, POSTN, RIGI, HGD, RFK, SLC11A2, CLU,
TBC1D2B, MGP, STARD10, FCGRT, BMP1, ITGB8, SCD, KLHDC3, HPSE, HSD17B11, ID3, CABLES1, GPCPD1, IER3, UBA7, ZFPM2, SCARB2, ACOX3, DIO2, HEXIM1, IGSF3, SLC25A2, NXF1, TMEM132A, OXR1,
IL4R, RILPL2, BST1, B4GALT1, EPHA7, HP, ANGPT1, PSD4, SELENOP, FBLN1, MICB, ITGBL1, LMO2, CDC42BPG, CHRDL1, ACKR2, PINK1, RETREG3, CCDC80, STEAP1, FADS2

Gene set: 20937356-TableS1
Study: PMID:20937356
Link: http://genesigdb.org/genesigdb/signaturedetail.jsp?signatureId=20937356-TableS1
